Set: Motor Cortex-cluster-LAMP5+ KCNG3+ Layer 2 Glutamatergic Neuron
Species: Homo sapiens
Database: Enrichr library Azimuth 2023
Set type: marker genes of a cell type
Resource: https://azimuth.hubmapconsortium.org/

Genes (9):
- KCNG3 (potassium voltage-gated channel modifier subfamily G member 3)
- TMEM196 (transmembrane protein 196)
- PARD3 (par-3 family cell polarity regulator)
- LAMP5 (lysosome associated membrane protein 5)
- PALMD (palmdelphin)
- ADRA1A (adrenoceptor alpha 1A)
- LINGO2 (leucine rich repeat and Ig domain containing 2)
- SPON1 (spondin 1)
- GRM1 (glutamate metabotropic receptor 1)
